# regulation of hydrolase activity (GO:0051336)

Organism: Caenorhabditis elegans
Source: WormEnrichr library GO Biological Process AutoRIF
Set type: genes linked to the term through PubMed papers that mention both

Genes (102):
- unc-38 (Acetylcholine receptor subunit alpha-type unc-38)
- flp-19 (WANQVRF-amide)
- tax-4 (Cyclic nucleotide-gated channel)
- unc-77 (Sodium leak channel NALCN)
- mrck-1 (Serine/threonine-protein kinase mrck-1;non-specific serine/threonine protein kinase)
- sir-2.1 (NAD-dependent protein deacetylase sir-2.1)
- F46C5.9 (WD_REPEATS_REGION domain-containing protein)
- Y67D8C.9 (Aminopeptidase)
- tax-2 (Cyclic nucleotide-binding domain-containing protein)
- ssup-72 (RNA polymerase II subunit A C-terminal domain phosphatase ssup-72)
- elt-2 (Transcription factor elt-2)
- daf-15 (Raptor N-terminal CASPase-like domain-containing protein)
- smc-4 (Structural maintenance of chromosomes protein 4)
- cdc-42 (Cell division control protein 42 homolog)
- ubxn-3 (UBX domain-containing protein 3)
- hlh-25 (Helix-loop-helix protein 25)
- rho-1 (Ras-like GTP-binding protein rhoA)
- max-2 (Serine/threonine-protein kinase max-2;non-specific serine/threonine protein kinase)
- gsp-1 (Serine/threonine-protein phosphatase PP1-alpha)
- pph-5 (Serine/threonine specific protein phosphatases domain-containing protein;Serine/threonine-protein phosphatase 5)
- AC3.5 (Aminopeptidase;Aminopeptidase-like protein AC3.5)
- bec-1 (Beclin homolog)
- unc-29 (Acetylcholine receptor subunit beta-type unc-29)
- nca-2 (Ion transport domain-containing protein)
- grk-2 (G protein-coupled receptor kinase 2)
- unc-44 (AO66 ankyrin;Ankyrin-2;Trans-sialidase;UNC-44;ZU5 domain-containing protein)
- unc-73 (CRAL-TRIO domain-containing protein;DH domain-containing protein;Rho guanine nucleotide exchange factor 26;Triple functional domain protein)
- wah-1 (Pyr_redox_2 domain-containing protein)
- let-60 (Ras protein let-60)
- C56E6.2 (Ras-related protein Rab-21)
- rheb-1 (GTP-binding protein Rheb homolog 1)
- cnb-1 (EF-hand domain-containing protein;Protein phosphatase 2B regulatory subunit cnb-1)
- ace-2 (Carboxylic ester hydrolase)
- prmt-1 (Protein arginine N-methyltransferase 1)
- ltah-1.1 (Aminopeptidase ltah-1.1)
- dlk-1 (Mitogen-activated protein kinase kinase kinase dlk-1)
- unc-116 (Kinesin heavy chain)
- daf-18 (Phosphatidylinositol 3,4,5-trisphosphate 3-phosphatase and dual-specificity protein phosphatase daf-18)
- gbas-1 (G-protein alpha subunit activating protein gbas-1)
- rpn-10 (26S proteasome non-ATPase regulatory subunit 4)
- dma-1 (LRRCT domain-containing protein)
- cyb-1 (G2/mitotic-specific cyclin-B1)
- lig-4 (DNA ligase IV)
- rhgf-2 (DH domain-containing protein)
- fem-2 (Protein phosphatase fem-2)
- daf-2 (Insulin-like receptor subunit beta;Protein kinase domain-containing protein;receptor protein-tyrosine kinase)
- wee-1.3 (Membrane-associated tyrosine- and threonine-specific cdc2-inhibitory kinase wee-1.3)
- skn-1 (BZIP domain-containing protein;Protein skinhead-1)
- pbo-1 (EF-hand domain-containing protein)
- atg-16.2 (Autophagic-related protein 16.2)
- anp-1 (Aminopeptidase)
- crh-1 (CREB homolog crh-1)
- zyg-1 (putative serine/threonine-protein kinase zyg-1)
- dop-3 (Dopamine receptor 3)
- lgg-1 (Protein lgg-1)
- rict-1 (RICTOR_N domain-containing protein;Rapamycin-insensitive companion of mTOR domain-containing protein)
- sds-22 (Protein phosphatase 1 regulatory subunit SDS22 homolog)
- unc-50 (Protein unc-50)
- acy-3 (adenylate cyclase)
- pak-1 (Serine/threonine-protein kinase pak-1)
- gcy-9 (Receptor-type guanylate cyclase gcy-9)
- cdk-1 (Cyclin-dependent kinase 1)
- rab-10 (Ras-related protein Rab-10)
- ltah-1.2 (Peptidase M1 leukotriene A4 hydrolase/aminopeptidase C-terminal domain-containing protein)
- lin-23 (F-box domain-containing protein;F-box/WD repeat-containing protein lin-23)
- let-502 (Rho-associated protein kinase let-502)
- aex-3 (MAP kinase-activating death domain protein)
- egl-1 (Programmed cell death activator egl-1)
- aak-2 (5'-AMP-activated protein kinase catalytic subunit alpha-2)
- kin-2 (cAMP-dependent protein kinase regulatory subunit)
- ctl-3 (Catalase)
- cps-6 (Endonuclease G, mitochondrial)
- casy-1 (Calsyntenin C-terminal domain-containing protein;Secreted calsyntenin-1)
- ain-2 (ALG-1)
- nud-2 (Protein nud-2)
- fbf-2 (Fem-3 mRNA-binding factor 2)
- ced-9 (Apoptosis regulator ced-9)
- ain-1 (ALG-1 INteracting protein)
- cdc-25.2 (M-phase inducer phosphatase;M-phase inducer phosphatase cdc-25.2)
- pbo-4 (Na(+)/H(+) exchanger protein 7)
- ced-10 (Ras-related protein ced-10)
- nmy-2 (Myosin-11)
- lin-35 (Retinoblastoma-like protein homolog lin-35)
- dpy-27 (Chromosome condensation protein dpy-27)
- sydn-1 (Synaptic defective enhancer 1)
- nhx-2 (Na(+)/H(+) exchanger protein 2)
- gsp-2 (Serine/threonine-protein phosphatase PP1-beta)
- wsp-1 (CRIB domain-containing protein)
- cul-4 (Cullin-4)
- szy-2 (Protein phosphatase inhibitor 2)
- lin-45 (Raf homolog serine/threonine-protein kinase)
- daf-16 (Forkhead box protein O)
- paxt-1 (Partner of xrn-2 protein 1)
- atg-13 (Autophagy-related protein 13 homolog)
- ace-1 (Acetylcholinesterase 1)
- pde-1 (Phosphodiesterase;putative 3',5'-cyclic phosphodiesterase pde-1)
- rga-2 (Rho GTPase-activating protein 20)
- pash-1 (DRBM domain-containing protein)
- mel-11 (cGMP-dependent protein kinase interacting domain-containing protein)
- ser-5 (G-protein coupled receptors family 1 profile domain-containing protein)
- rpt-6 (26S proteasome regulatory subunit 8)
- glo-3 (Gut granule LOss)
